Organism: Schizosaccharomyces pombe
Source: Gene Ontology annotations
Aspect: molecular function
Evidence codes: IPI physical interaction

Genes annotated directly (1):
- mid1 (anillin-related medial ring protein Mid1): enables, IPI with plo1 PMID:9852154

GO term: polo box domain specific binding
Binding to a polo box domain of a protein. The polo box domain is involved in binding substrates of polo kinases.
Identifier: GO:0090488
Parent terms: is a protein domain specific binding
